Organism: Homo sapiens
Source: Harmonizome dataset GWASdb SNP-Phenotype Associations
Set type: phenotype
Association: gene-phenotype associations by manual GWAS curation
Measurement: genetic association by data aggregation from genome-wide association and other genetic association studies

Genes (150):
DMD, MIR99AHG, PTPRO, SLC24A4, GALNT17, HIP1, CDH12, FAT3, PRKCB, PAK1, ETV1, NALF1, TRPC4, DPYSL3, PKNOX2, PTPRD, IQGAP2, PDE9A, DTD1, CMIP, PTPRK, EPAS1, PRCP, YAP1, KLHL25,
RBFOX1, MMP8, MGAT5B, SLCO6A1, SLC7A1, VPS13C, FMN1, PTPRG, RIMBP2, QRFPR, COMMD10, SIPA1L3, DIAPH3, LOC284379, TACC2, LUZP2, FGF14, SALL3, MATCAP2, PCDH15, ANGPT4, CLSTN2, ALPK2, PIBF1, KRT82,
MFSD1, UBE2Q2P1, PRKN, LOC100129620, TNFSF12, GABRG3, ROR1, KIF26B, LRRN1, CSMD1, MSRA, PLCE1, TRMT11, WDR33, ZNF496, TFDP2, GPHN, LOC100287944, ZNF146, FLJ45872, PEX14, TMEM135, PTPRT, CD209, EFNA5,
APBB2, LMO7, CDKAL1, GPR155, FGD4, ASXL2, ROBO2, PAK5, FOXP1, RALGAPA2, LINC00486, C1orf87, STIM2, FRMD4A, TP63, LOC100507462, CREB5, REN, ABCD1, TENM1, CELSR1, KISS1, TMEM260, TSPAN9, MYOM2,
CHN2, AIRE, COL23A1, CADPS, LGMN, PTPRN2, PDZD8, STK3, DAB1, TTLL11, PRMT3, EGFEM1P, AFDN, TNIK, TRIM23, NUB1, TGFB2, TBXT, GTPBP8, CHL1, KCNK9, ACSS1, KIN, GRID2, ASTN2,
LPP, LASP1, BCAP31, DPP10, TTC27, NAA16, NKAIN2, BMPER, CABS1, PALLD, COL4A2, BICC1, ANK2, CFAP43, AMPH, NSRP1, HLX, NDUFA10, LIPC, CARD6, GRAMD1B, PIK3R3, MAST2, DDIAS, SLC44A4

Gene list: hearing abnormality
An abnormality of the sensory perception of sound. (Human Phenotype Ontology, HP_0000364)
Link: http://jjwanglab.org/gwasdb/gwasdb2/gwasdb2/go_trait/HP:0000364
